Organism: Saccharomyces cerevisiae S288C
Source: Gene Ontology annotations
Aspect: biological process
Evidence codes: IGI genetic interaction; IMP mutant phenotype

Genes annotated directly (1):
- AMN1 (Amn1p): involved in, IGI with ACE2 PMID:30273335; IMP PMID:30273335

GO term: negative regulation of septum digestion after cytokinesis
Any process that stops, prevents or reduces the frequency, rate or extent of the process of physically separating the septal cell wall material by enzymatic digestion, that occurs after daughter cells are separated by cytokinesis.
Identifier: GO:2001042
Synonyms: negative regulation of cytokinetic cell separation
Parent terms: is a regulation of septum digestion after cytokinesis; is a negative regulation of cellular process
Regulates: negatively regulates septum digestion after cytokinesis
